Drug targets in DrugBank (Homo sapiens), drug, status and target genes

ONO-2952 (status not stated): TSPO
Oxazepam (approved): TSPO, GABRA1
Prazepam (approved, illicit): TSPO, GABRA1
Quazepam (approved, illicit): TSPO, GABRA1
S-8510 (status not stated): TSPO
Temazepam (approved): TSPO, GABRA1
Triazolam (approved): TSPO, GABRA1
S-Mercaptocysteine (experimental): TST
BOS172722 (experimental): TTK
Acoramidis (status not stated): TTR
Inotersen (approved): TTR
Revusiran (status not stated): TTR
Tafamidis (approved): TTR
(1R,2R,3S,4R,6S)-3,4,6-Trihydroxy-5-{[(S)-hydroxy(3-hydroxy-2-oxopropoxy)phosphoryl]oxy}-1,2-cyclohexanediyl bis[dihydrogen (phosphate)] (experimental): TUB
Albendazole (approved): TUBA1A, TUBB4B
Colchiceine (approved, experimental): TUBA1A, TUBB
Mebendazole (approved): TUBA1A, TUBB4B
2-MERCAPTO-N-[1,2,3,10-TETRAMETHOXY-9-OXO-5,6,7,9-TETRAHYDRO-BENZO[A]HEPTALEN-7-YL]ACETAMIDE (experimental): TUBA1C, TUBB2B, TUBA1B, TUBA1A, STMN4
Vincristine (approved): TUBA4A, TUBB
CA4P (status not stated): TUBB
Colchicine (approved): TUBB
Vinflunine (approved): TUBB
Vinorelbine (approved): TUBB
Cabazitaxel (approved): TUBB1
Eribulin (approved): TUBB1, BCL2
Milataxel (status not stated): TUBB1, TUBB
Vindesine (approved): TUBB1
Dolastatin 10 (status not stated): TUBB2A
CYT997 (status not stated): TUBB3, TUBA4A, TUBA4B, TUBB4A, TUBB4B, TUBA3E, TUBB6, TUBB, TUBA1C, TUBB2B, TUBA1B, TUBB2A, TUBA1A, TUBB1, TUBA3C
Epothilone D (status not stated): TUBB3, TUBA1C, TUBA1B, TUBA4A, TUBA8, TUBA1A, TUBB1, TUBB4A, TUBB4B, TUBA3C, TUBB
Ixabepilone (approved): TUBB3
Patupilone (experimental): TUBB3, TUBA1C, TUBA1B, TUBA4A, TUBA8, TUBA1A, TUBB1, TUBB4A, TUBB4B, TUBA3C, TUBB
Phenethyl Isothiocyanate (status not stated): TUBB3, ATP5MG, ATP5ME, HSPB1, S100A10, YWHAH, SMARCE1, SF3A3, RANBP1, NUDC, YWHAE, TPM4, HSPA4, TPM3, PSMA3, TPM1, TUBB4B, HSPE1, YWHAZ, TPD52L2, ACTA2, HNRNPK, TUBB2A, MT-ND1, ATP5F1B, PSMC3, HNRNPF, PAPPA, SUCLG2, VIM, TUBA4A, VCP, TUBA1A, USP14, YWHAB, DIABLO, TUBB1, TXN, ACTB, FBXO41, UCHL1, HSPH1, TUBA3C, YWHAQ
ZEN-012 (status not stated): TUBB3, TOP2A, TOP2B, TUBB1, TUBB4A, TUBB
Oxibendazole (status not stated): TUBB4B
Vinblastine (approved): TUBD1, TUBE1, TUBB2A, TUBG1, TUBA1A, JUN, TUBB
PX-12 (status not stated): TXN, TXNRD1
Fotemustine (status not stated): TXNRD1
2-tert-butyl-9-fluoro-1,6-dihydrobenzo[h]imidazo[4,5-f]isoquinolin-7-one (experimental): TYK2, JAK2, JAK3, JAK1, DAPK3
Abrocitinib (approved): TYK2, JAK2, JAK3, JAK1
